# retinitis pigmentosa 47

Organism: Rattus norvegicus
Source: Alliance of Genome Resources disease annotations
Evidence codes: IEA electronic annotation

A retinitis pigmentosa that has material basis in mutation in the SAG gene on chromosome 2q37.

Associated genes (1):
- Sag (S-antigen visual arrestin): implicated via orthology, IEA based on SAG (Hsa)

Identifier: DOID:0110369
Synonyms: RP47
Parent terms: is a retinitis pigmentosa
